Organism: Homo sapiens
Source: Harmonizome dataset GeneRIF Biological Term Annotations
Set type: biological term
Association: gene-biological term associations from literature-supported statements describing functions of genes
Measurement: association by literature curation

Genes (43):
ABL1, AKT1, BCL2, BCL2L1, BCR, BIRC2, BIRC3, CASP3, CASP8, CASP9, CDC42, CDKN1B, DDIT3, DIABLO, E2F1, ECSCR, EGLN3, EIF2AK3, ENDOG, FOXA2, HSP90AB1, IKBKG, ILF2, ITGB1BP1, LTBR,
MXD4, NFKB1, OTUB1, PCSK9, RELA, RIPK1, SRC, TNF, TNFRSF8, TNFSF10, TPPP, TRAF2, TRAF3, TRAF6, UBE2D1, USP19, WWP2, XIAP

Set: ciap1
